Organism: Homo sapiens
Source: Alliance of Genome Resources disease annotations
Evidence codes: IAGP association of genotype and phenotype

Associated genes (1):
- LRP5 (LDL receptor related protein 5): implicated, IAGP

Disease: autosomal dominant osteopetrosis 1
An osteopetrosis characterized by autosomal dominant inheritance of generalized osteosclerosis that is most pronounced in the cranial vault, absence of increased fractures and has material basis in heterozygous mutation in the LRP5 gene on chromosome 11q13.
Identifier: DOID:0110937
Synonyms: autosomal dominant osteopetrosis type 1; autosomal dominant osteopetrosis, type I; OPTA1
Parent terms: is a autosomal dominant disease; is a osteopetrosis
